DNA topoisomerase type II (double strand cut, ATP-hydrolyzing) complex (GO:0009330)
Homo sapiens, miEAA, GO Annotations indirect mature

microRNAs (17):
hsa-miR-495-3p hsa-miR-218-5p hsa-miR-708-5p hsa-miR-524-5p hsa-miR-3668 hsa-miR-561-3p hsa-miR-193b-3p hsa-miR-203a-3p hsa-miR-4524b-3p hsa-miR-186-5p hsa-miR-520d-5p hsa-miR-21-5p hsa-miR-7-5p hsa-miR-7-1-3p hsa-miR-5688 hsa-miR-1226-3p hsa-miR-7-2-3p
